microRNA set: p38MAPK cascade
Species: Mus musculus
Database: miEAA, miRPathDB GO Biological process mature

microRNAs (2):
- mmu-miR-142a-5p
- mmu-miR-186-5p
